absent proamniotic cavity
Mus musculus, Mouse Genome Informatics, Mammalian Phenotype annotations of single-gene genotypes

absence of the cavity of the developing embryo that is formed within the epiblast tissue prior to the closing of the proamniotic canal by the amniotic folds

Identifier: MP:0011198
Synonyms: absent epiblast cavity; absent preamniotic cavity
Parent terms: is a abnormal proamniotic cavity morphology

Genes whose perturbation gives this phenotype (11):
- Hsp90b1 (heat shock protein 90, beta (Grp94), member 1): Hsp90b1<tm1Yarg>/Hsp90b1<tm1Yarg> PMID:17634284
- Lims1 (LIM and senescent cell antigen-like domains 1): Lims1<tm1.2Chen>/Lims1<tm1.2Chen> PMID:15798193
- Traip (TRAF-interacting protein): Traip<tm1Jarh>/Traip<tm1Jarh> PMID:17927961
- Ppp1r8 (protein phosphatase 1, regulatory subunit 8): Ppp1r8<tm1Ave>/Ppp1r8<tm1Ave> PMID:15199142
- Gadd45gip1 (growth arrest and DNA-damage-inducible, gamma interacting protein 1): Gadd45gip1<tm1Kong>/Gadd45gip1<tm1Kong> PMID:18200042
- Usp7 (ubiquitin specific peptidase 7): Usp7<tm1Wgu>/Usp7<tm1Wgu> PMID:19946331
- Sbds (SBDS ribosome maturation factor): Sbds<tm1Jrom>/Sbds<tm1Jrom> PMID:16914746
- Hnf1b (HNF1 homeobox B): Hnf1b<tm1Sce>/Hnf1b<tm1Sce> PMID:10518496
- Zbtb17 (zinc finger and BTB domain containing 17): Zbtb17<tm1Elr>/Zbtb17<tm1Elr> PMID:14560010
- Prmt1 (protein arginine N-methyltransferase 1): Prmt1<Gt(U3BetaGeo)7.4.2Rul>/Prmt1<Gt(U3BetaGeo)7.4.2Rul> PMID:10848611
- Nbn (nibrin): Nbn<tm1Nus>/Nbn<tm1Nus> PMID:11231126
